Gene set: periventricular stratum of r9BM
Species: Mus musculus
Database: Enrichr library Allen Brain Atlas
Set type: genes expressed above or below the brain average in a brain structure
Resource: http://www.brain-map.org/

Up-regulated or higher (301):
Msto1, Spint4, Mrpl19, Wnk1, Ptafr, Slc45a3, Nlrp3, Iqch, Vdr, Esyt3, Trappc1, Cdc42ep5, Pde7a, Tssc4, Rims4, Lrrc34, NAT6, H1f8, Lmx1a, Gdf15, Lrp2bp, Dcn, Cnr2, Rpl12, Cast,
Mrpl54, Chmp1a, Trappc8, Asb2, Serpinb2, Sdhd, Fggy, Stk32a, Gbf1, Tln1, Anxa5, Acly, Cnga4, Cep350, Palld, Itgb1, Nudt12, Adamts16, Lrriq4, Ttc34, Gfra3, TAS2R4, Armcx5, Samd3, Peli3,
C17ORF89, Utp3, Adamts6, Lrsam1, Atp5mf, Cst11, Plxna3, Gcnt3, Nsdhl, Ppp1r3f, Hoxa2, Tubb1, Mrps25, Dnttip2, Slc44a2, Anxa2, Nfe2l2, Lrrc8c, Psma7, Lipi, Capn1, C16ORF13, C17ORF75, Cpt1a, Tmprss11f,
Gga3, P2rx5, Ano10, Nfatc2ip, Sfn, Nsmce1, Cnmd, Efhd1, Unc93a, Prune2, Edem1, Sema3d, Sack1h, Psen1, Tbck, Exog, Sem1, Ncoa4, Hspb1, Slc5a1, Atp1b4, Slc22a3, Mast4, Ano2, C2cd2,
Sack1e, Myom2, Psmb7, Tspyl5, Nrp1, Polr2b, Zfc3h1, Vrtn, Sync, Elf4, Prps1l1, Rtl5, Ankrd35, Trmt112, Vsx2, Xcl1, Dpy19l4, Insl6, Metap1, Tspan17, SLCO6A1, Tm2d2, Vit, CYP2C9, Hspa13,
Skp2, Clybl, Mpz, Ptpn18, Wif1, Oxa1l, Mdc1, Adam19, Npc1l1, Bahcc1, Susd2, Gabra6, Suox, Cdkn2b, Tmco1, Pou4f1, Clcn5, Lrrc14, Snx6, Abca7, Hoxb4, KIAA1377, ZNF408, Snx32, Abcc5,
Bivm, Odad2, Fcf1, Pip4p2, Lmo2, Ubr1, A4galt, Tmem87b, Aqp9, Mab21l2, Mrpl35, Ldhd, Ikzf2, Kcng1, Fcer1a, Lad1, Mgat4a, Rbm3, Ldlr, Runx1, Fech, Dgkq, Kctd10, Msh6, Abcc2,
TTC30A, Ccdc61, Agtr2, Acsl1, Pgf, Parvb, Zbtb8os, Hoxd4, Tnk2, Rhov, Fgf20, Rerg, Cog7, S100a10, Cxcl3, Krt32, Snx22, Fgf13, Adamtsl2, Chodl, Pros1, Top2a, Dpysl4, Lmf1, Tm9sf4,
Slc22a13, Hars2, Pacrg, P2rx6, Krtcap2, Cda, Antkmt, Acadl, Paqr4, Mcam, Ubqlnl, Mtap, Hecw1, SERPINA3, Itga11, Pafah1b3, Setbp1, C9orf72, Them4, Map2k3, Slc25a31, Jkamp, Rtkn, Dctd, Crh,
C17ORF62, Cradd, Brdt, Nox1, Dnajc25, Ttll6, Sema4f, Lcmt2, Mtbp, Anxa4, Entrep1, Tshz2, Hlx, Cnot6, Bmper, Sla, Slc18a3, Irak3, Nfs1, Med8, C9ORF89, Calcb, Selenov, Kcnj14, Ttll9,
Nhs, Mmp27, Lgals1, Dnajb7, Dnai3, Endog, Kcna5, Ufd1, Rab39b, Snx8, Grin3b, Itga3, Acot8, Gyg1, Cytip, Slc38a9, Klhl15, Galnt12, Sec24a, Hspb8, Uros, Wnt8b, Cldnd1, Adamts10, Idh1,
Crat, C1ORF53, Edil3, Wt1, Baz2b, Avl9, Itpr3, Layn, Me1, Sell, Mier3, Gem, Sacm1l, Frs3, Lypla1, Ndufc1, Gas2l1, Wdr45, Fam76b, Traf5, Cisd3, Gabrg1, Pnrc1, Ugcg, C19ORF44,
Msn

Down-regulated or lower (300):
Apip, Dtx2, C14ORF119, Flcn, Lipn, Actl7a, Noc4l, Fam32a, Clip1, Prex1, Chl1, Abra, Smyd1, Polr2d, Calhm2, Efcab9, Pop1, Plcl2, Agxt2, Tox3, Ptpmt1, Rapgef3, Rgs8, Slc17a3, Fam167b,
Atf7ip2, Nxt1, Mmp13, Rpe65, Krt82, Zfp28, Zfp692, C1ra, Ptges2, Nhlrc3, Zfp518b, Srpk3, Arhgap6, Rsl24d1, Kcnq4, Ube2i, Plekhb1, Polr1g, Zkscan17, Myf6, Mettl25b, Rbm28, Zc3h18, LOC728637, Kctd13,
Cd3d, Rsph14, Pank1, Nono, Mark3, Papss2, Nlrc3, Tert, Padi6, Siglecl1, Acer3, Rad9b, E2f7, Ttk, Tec, Ptk2, Slc39a8, C11ORF49, Fkbp14, Trim47, Cenpk, Ikbip, Mprip, Upp1, Sdhc,
Agxt, Cbx7, Vsig4, Wdr37, Upb1, Ccdc17, Trit1, Cd40, Kcnk5, Chst9, Sirt7, Cwc27, Cd151, C19ORF45, Gulp1, Tmem154, Slc3a1, Pus7, Fgg, Rpl27, Lect2, Nphs1, Ccdc73, Mrps16, Zgpat,
Srrt, Pogk, Zfp143, Myo5c, Cirbp, Alg8, Ang, Herc6, CES3, C8g, Ddx46, Araf, CMTM2, Pex3, Nnmt, Cpn1, U2af2, Cfb, C14ORF105, Grk4, Ninl, Psmc3ip, Bmp15, Klrg1, Il23r,
Mmp8, Rnf169, Tmc3, B9d2, Dgat2, Ccdc158, Tmem217, Stambp, Pwwp2b, C11ORF88, Acss1, Chd1l, Megf6, AIM1, Cspg4, Lsm1, Aebp2, Npl, Sf3b3, Tmem71, Fbxo43, Grxcr1, Dennd1c, Cdx1, Tnfrsf13c,
Rin1, Brox, Inpp5d, Lyrm2, Tssk2, Pdlim4, C19ORF70, C10ORF82, Zfp36, Rilpl2, Ftsj1, Azgp1, Ip6k3, Serpina9, Zbtb39, Hoxb1, Dgkk, Crip3, Ccdc110, Larp4b, Trdmt1, Dolk, Kif16b, Stk26, Ccl25,
Tbc1d16, Mmp12, HLA-A, Or1l8, Lnx2, Pck2, Tuft1, Col9a2, Taf6l, Or4q3, Ctse, Fbxo4, Exoc3l2, Dcakd, Myo3a, Gatd1, Hormad2, Etv1, Eif2ak1, 1700024G13Rik, Rrh, St6galnac1, Mccc2, Hltf, ZNF275,
Hey2, Trp53rkb, Zfp46, Cpxm2, Tmem150a, Rcn3, C10ORF32, Cxcl17, Fam133b, Tdrd3, Gga1, REG1A, Mboat2, FUT10, Muc20, Serpina7, Sult1b1, Emilin1, Grap, C7ORF49, Nfe2, Prrt4, Mtnr1b, Tram1, Eng,
Bcap29, Krt13, TPD52L3, Scly, Dppa5a, C11ORF68, ZNF334, Mrpl30, KIAA1324, Blk, Nags, Mdfi, CCDC169-SOHLH2, Cpox, Atf7ip, Ido2, Lmcd1, Kif3b, C9ORF135, Hoxd13, Tmem116, Dynlrb2, Pdzd8, Chdh, Wipi1,
Morc1, Castor1, C1qtnf2, Or14j1, Creb3l4, Spaca1, Pter, Sema3f, Cd7, Sar1a, Cav3, Reg3a, KIAA1804, Bicdl2, Ptprn2, Hyal4, Isca1, Trim60, Derl1, Rhou, Adam11, C1rl, Apoc4, Thbs1, Pbk,
Slc25a21, Rnase10, Cd63, Hsf5, Neil3, Anpep, Tfeb, Bsnd, Slc23a1, Alg3, LOC100129520, Sowaha, Or1n2, Kbtbd4, Med27, Tbc1d10a, Olfml3, Ankdd1b, Tcea1, Zfp467, Sh3bp2, Rpa3, Trim55, Or52j3, Cpt1b
